Compounds and their targets, Probes & Drugs
Organism: Homo sapiens
Each line gives the genes, then the name.

F2RL1 (cellular pActivity 4.3) -> FSLLRY-NH2
F2RL1 (cellular pActivity 4.47) -> Quinazoline derivative 10
F2RL1 (cellular pActivity 4.55) -> PAR-2 (1-6) (human)
F2RL1 (cellular pActivity 5.3) -> SLIGRL-NH2
F2RL1 (cellular pActivity 5.4) -> GB83
F2RL1 (cellular pActivity 5.51) -> Protease-Activated Receptor-2, amide
F2RL1 (cellular pActivity 6.6) -> GB-110 (hydrochloride)
F2RL1 (cellular pActivity 6.61) -> PD019049
F2RL1 (cellular pActivity 6.77) -> AY 77
F2RL3 (antagonist; biochemical pActivity 6.89) -> YD-3
F2RL3 (antagonist; biochemical pActivity 8.62; cellular pActivity 8.62) -> UDM-001651
F2RL3 (biochemical pActivity 5.29) -> ML354 Analog
F2RL3 (biochemical pActivity 6.11) -> PD233348
F2RL3 (biochemical pActivity 6.19) -> ML354 Analog
F2RL3 (biochemical pActivity 6.42); F2RL1 (allosteric modulator; biochemical pActivity 7.87; cellular pActivity 5.18) -> AZ3451
F2RL3 (biochemical pActivity 6.47) -> ML354 Analog
F2RL3 (biochemical pActivity 6.75); CYP2C9 (biochemical pActivity 4.95); CYP2D6 (biochemical pActivity 5.92) -> PD128354
F3 (biochemical pActivity 4.0); F7 (biochemical pActivity 4.0); OXER1 (biochemical pActivity 5.7) -> PD020548
F3 (biochemical pActivity 4.18); F7 (biochemical pActivity 4.18) -> MYRISTOLEIC ACID
F3 (biochemical pActivity 4.28); F7 (biochemical pActivity 4.28) -> PD020533
F3 (cellular pActivity 10.46) -> Oleanolic acid 28-O-β-D-glucopyranoside
F3 (cellular pActivity 7.44); DRD1 (cellular pActivity 7.22) -> PD119743
F3 (cellular pActivity 7.81) -> PD157603
F3 (cellular pActivity 7.97) -> Echinocystic acid 28-O-β-D-glucoside
F3 (cellular pActivity 8.02) -> Eclalbasaponin I
F3 (cellular pActivity 9.55) -> PD125694
F7 (covalent; biochemical pActivity 4.86); F2 (covalent; biochemical pActivity 4.89); F10 (covalent; biochemical pActivity 5.7) -> PD168248
F7 (covalent; biochemical pActivity 5.0); F10 (covalent; biochemical pActivity 5.62); F2 (covalent; biochemical pActivity 5.0) -> PD168283
F7 (covalent; biochemical pActivity 5.23); F10 (covalent; biochemical pActivity 5.66); F2 (covalent) -> PD168253
F7 (covalent; biochemical pActivity 5.48); F10 (covalent; biochemical pActivity 5.57); F2 (covalent; biochemical pActivity 4.62) -> PD168265
F7 (covalent; biochemical pActivity 5.55); F2 (covalent; biochemical pActivity 4.81); F10 (covalent; biochemical pActivity 5.77) -> PD168259
F7 (covalent; biochemical pActivity 6.09); F10 (covalent; biochemical pActivity 5.67); F2 (covalent; biochemical pActivity 5.04) -> PD168279
F7 (covalent; biochemical pActivity 6.1); F2 (covalent; biochemical pActivity 4.07); F10 (covalent; biochemical pActivity 6.0) -> PD140484
F7 (covalent; biochemical pActivity 6.3); F2 (covalent; biochemical pActivity 4.81); F10 (covalent; biochemical pActivity 6.82) -> PD168277
F7 (covalent; biochemical pActivity 6.47); F2 (covalent; biochemical pActivity 4.3); F10 (covalent; biochemical pActivity 6.05) -> PD140478
F7 (covalent; biochemical pActivity 6.7); F10 (covalent; biochemical pActivity 6.6) -> PD168291
F7 (covalent; biochemical pActivity 6.72); F2 (covalent; biochemical pActivity 5.17); F10 (covalent; biochemical pActivity 6.74) -> PD168269
F7 (covalent; biochemical pActivity 6.77); F2 (covalent; biochemical pActivity 5.5); F10 (covalent; biochemical pActivity 6.73) -> PD168244
F7 (covalent; biochemical pActivity 6.8); F2 (covalent; biochemical pActivity 4.95); F10 (covalent; biochemical pActivity 6.68) -> PD140482
F7 (inhibitor; biochemical pActivity 7.0); KLKB1 (inhibitor; biochemical pActivity 9.3) -> compound 11 [PMID: 16413183]
